Organism: Homo sapiens
Source: DoRothEA, low-confidence levels D and E
Confidence scale: A (highest, curated) to E (lowest, predicted from motifs or co-expression)

Confidence E, positive mode of regulation (371):
ABCC12, ACTL7A, ACTL7B, ACTL9, ACTRT2, ADAD1, ADAM2, ADAM29, ADAM30, ADGB, ADGRG7, ADRB3, AFM, AGXT2, AHSG, AKAP4, AKR1D1, ALPI, AMY1B, ANKRD30A, ANKRD34B, APCS, APOA5, APOC3, APOF,
APOH, AQP12B, ARL14, ATOH1, ATP12A, ATP6V0A4, AVP, AWAT2, BANF2, BARHL1, BARHL2, BNIP5, BOD1L2, BPIFA1, BPIFA3, BPIFB2, BPIFC, BRDT, C12orf42, C16orf78, C16orf82, C1orf105, C1orf94, C3orf22, C5orf47,
C8A, C8B, CABS1, CACNG2, CAPZA3, CBLIF, CBY2, CCDC185, CCDC187, CCDC196, CCDC33, CCDC42, CCDC70, CCER1, CD5L, CETN1, CFHR5, CHCT1, CHIA, CHRNA2, CIMIP1, CIMIP4, CLC, CLEC2A, CLPSL1,
CLRN3, CNGA3, CPN1, CREB3L3, CRH, CRISP2, CRISP3, CSN3, CST9L, CT62, CYLC1, CYLC2, CYP11B1, CYP11B2, CYP24A1, CYP4F2, DAZL, DDI1, DDX4, DEFA1B, DEFA5, DEFA6, DEFB119, DEFB123, DEUP1,
DGKK, DLL3, DMRT1, DMRTB1, DNAJB8, DRC7, F2, F9, FAM181A, FAM216B, FAM25A, FATE1, FETUB, FEZF2, FMR1NB, FOXA2, FOXL2, FRMPD2, FSCB, FSHB, GABRQ, GALNTL5, GAPDHS, GARIN3, GARIN5B,
GARIN6, GATA4, GC, GGTLC1, GH2, GK2, GKN2, GNG13, GOLGA6L2, GPR6, GSTA2, GSTA3, GTSF1L, GUCA1A, GUCA2B, HAO1, HCRT, HDGFL1, HMGB4, HOXA13, HOXB13, HOXC11, HOXD13, HTR5A, IGFBP1,
IGFL2, IL36A, IL36G, INS, IQCF1, IQCF3, IRGC, ISX, KASH5, KHDRBS2, KIF2B, KLK12, KLK3, KRT32, KRT33A, KRT33B, KRT34, KRT35, KRT38, KRT73, KRT74, KRT75, KRT82, KRT83, KRTAP1-1,
KRTAP1-3, KRTAP1-5, KRTAP11-1, KRTAP3-1, KRTAP3-2, KRTAP3-3, KRTAP4-12, KRTAP4-6, KRTAP4-7, KRTAP4-8, KRTAP4-9, KRTAP8-1, KRTAP9-3, KRTAP9-4, LCE1D, LCE1F, LCE2A, LCE3D, LCE6A, LELP1, LEMD1, LHX3, LPA, LRRC10, LYPD4,
MARCHF11, MARCHF4, MBL2, MMD2, MORN5, MS4A12, MS4A15, MS4A3, MS4A6E, MS4A8, MSMB, MT4, MUC16, MUC17, MUC7, MYBPH, MYH8, MYOD1, NEUROD6, NGB, NKX2-2, NKX2-3, NR0B1, NR0B2, NR1H4,
NUPR2, NUTM1, NXPH1, ODAM, ODF1, OLFM3, OTOP2, OTOS, OTX2, PADI3, PAPOLB, PAQR9, PAX2, PDCL2, PDHA2, PDILT, PDYN, PGK2, PGLYRP2, PGLYRP4, PLCZ1, PMCH, PPP1R17, PPP1R2C, PPP3R2,
PRM1, PRM2, PRODH2, PRR30, PRR9, PRSS21, PSG4, PTH, RBMXL2, REG3A, REG3G, RFX4, RIT2, RNF113B, RNF151, RNF17, RNF223, RPL10L, RPTN, RSPH6A, SAA2-SAA4, SEMG1, SEMG2, SERPINA11, SERPINA4,
SERPINA6, SERPINA7, SERPINB11, SHCBP1L, SI, SIX6, SLC10A2, SLC17A4, SLC17A6, SLC22A6, SLC25A31, SLC2A2, SLC30A10, SLC5A8, SLC6A19, SLCO1B1, SLCO6A1, SMCP, SMR3B, SNTG1, SOHLH1, SPACA1, SPACA3, SPACA4, SPACA7,
SPATA16, SPATA19, SPATA3, SPATA31D1, SPATA8, SPEM1, SPEM2, SPINK2, SPINK4, SPMAP2, SPMIP9, SPPL2C, SPRR2A, SPRR2B, SPRR2D, SPZ1, SRD5A2, SSTR3, STATH, SYCE3, SYCN, SYNGR4, TBATA, TBC1D21, TBR1,
TCL1A, TEKT1, TEX101, TEX15, TEX38, TEX44, TEX55, TKTL2, TLX1, TM4SF5, TMCO5A, TMEM270, TMEM72, TMPRSS11B, TMPRSS11E, TNP1, TPD52L3, TRIM15, TRPM1, TSBP1, TSPAN16, TTC29, TTLL2, TUBA3C, TUBA3E,
UBQLN3, UGT1A7, UGT2A3, UGT2B10, UGT2B15, UGT2B7, UGT3A1, UGT3A2, UMOD, UNC93A, UNCX, UROC1, VSTM1, WDR87, WNT7A, ZBBX, ZIC3, ZIC5, ZNRF4, ZPBP, ZPBP2

Transcription factor: DMRTC2 (DMRT like family C2)
